Organism: Homo sapiens
Source: Harmonizome
Disease- or phenotype-causing gene mutations for heritable human diseases or phenotypes curated from biomedical publications

colorectal adenomatous polyposis, autosomal recessive, with pilomatricomas: MUTYH
{gout susceptibility 4}: SLC17A3
{glioma susceptibility 5}: GLM5
cataract 38, autosomal recessive: AGK
mental retardation, autosomal recessive 38: HERC2
deafness, autosomal recessive 31: WHRN
thrombosis, hyperhomocysteinemic: CBS
chondrodysplasia punctata, x-linked recessive: ARSL
hemifacial microsomia: SF3B2
  A syndrome that is characterized by incomplete development of the ear, nose, soft palate, lip, and mandible. It is associated with anomalous development of the first branchial arch and second branchial arch. (Human Disease Ontology, DOID_2907)
thrombophilia due to antithrombin iii deficiency: SERPINC1
{hirschsprung disease, susceptibility to, 2}: EDNRB
{hypertension, essential, susceptibility to, 2}: HYT2
?deafness, autosomal recessive 44: ADCY1
hand-foot-uterus syndrome: HOXA13
  Hand-foot-genital syndrome (HFGS) is a very rare multiple congenital abnormality syndrome characterized by distal limb malformations and urogenital defects. (Orphanet Rare Disease Ontology, Orphanet_2438)
?congenital disorder of glycosylation, type iw: STT3A
mental retardation, x-linked 97: ZNF711
thyroid carcinoma, papillary: GOLGA5, NCOA4, PCM1, TRIM24, TRIM33
ciliary dyskinesia, primary, 22: ZMYND10
nystagmus 3, congenital, autosomal dominant: NYS3
immunodeficiency, primary, autosomal recessive, il21r-related: IL21R
cardiac valvular dysplasia, x-linked: FLNA
?combined oxidative phosphorylation deficiency 16: MRPL44
keratitis-ichthyosis-deafness syndrome: GJB2
mental retardation, x-linked syndromic, christianson type: SLC9A6
rhabdomyosarcoma, somatic: SLC67A1
{migraine without aura, susceptibility to}: TNF
{hypertension, pregnancy-induced}: NOS3
microphthalmia, isolated 2: VSX2
wolfram-like syndrome, autosomal dominant: WFS1
left ventricular noncompaction 6: TNNT2

Collection: OMIM Gene-Disease Associations
